Organism: Homo sapiens
Source: PanelApp Australia gene panels (green: diagnostic grade; amber: borderline; red: low evidence)

Genes on the panel (162):
- LBR: green, (biallelic; Greenberg skeletal dysplasia, MIM#215140) PMID:29068549
- TMEM67: green, (biallelic; Joubert syndrome 6, MIM# 610688; Meckel syndrome 3, MIM# 607361) PMID:16415887 PMID:17377820
- TULP1: green, (biallelic; Retinitis pigmentosa 14 M(MIM#600132)) PMID:17620573 PMID:27440997
- CRB2: green, (biallelic; Ventriculomegaly with cystic kidney disease, MIM# 219730) PMID:25557780 PMID:33687977
- DYNC2LI1: green, (biallelic; Short-rib thoracic dysplasia 15 with polydactyly (MIM#617088)) PMID:33030252
- IFT80 (intraflagellar transport 80): green, (biallelic; Short-rib thoracic dysplasia 2 with or without polydactyly, MIM# 611263; MONDO:0012644) PMID:17468754 PMID:19648123
- GDF1: red, (both monoallelic and biallelic (but biallelic mutations cause a more severe disease form); Congenital heart defects, multiple types, 6 613854; Right atrial isomerism (Ivemark) 208530) PMID:32144877
- TMEM107: green, (biallelic; Meckel syndrome 13 (MIM#617562); Orofaciodigital syndrome XVI (MIM#617563)) PMID:26518474 PMID:26595381
- ALMS1 (ALMS1 centrosome and basal body associated protein): green, (biallelic; Alstrom syndrome, MIM# 203800)
- TMEM237: green, (biallelic; Joubert syndrome 14, MIM# 614424) PMID:22152675
- DCDC2 (doublecortin domain containing 2): green, (biallelic; Nephronophthisis 19, MIM# 616217) PMID:25557784 PMID:31821705
- CCDC28B: amber, (other; {Bardet-Biedl syndrome 1, modifier of}, MIM#209900; Joubert syndrome) PMID:32139166
- CC2D2A: green, (biallelic; COACH syndrome 2, MIM# 619111; Joubert syndrome 9, 612285) PMID:22241855 PMID:27081510
- DYNC2I1: green, (biallelic; Short-rib thoracic dysplasia 8 with or without polydactyly, MIM# 615503; Retinitis pigmentosa) PMID:23910462 PMID:29271569
- BBS5: green, (biallelic; Bardet-Biedl syndrome 5, MIM#615983; MONDO:0014434) PMID:19252258 PMID:15137946
- IFT140: green, (both monoallelic and biallelic; Short-rib thoracic dysplasia 9 with or without polydactyly, MIM# 266920; MONDO:0009964) PMID:32007091 PMID:35873489
- DLG5: green, (biallelic; Yuksel-Vogel-Bauer syndrome, MIM#620703) PMID:32631816
- KIF7: green, (biallelic; Joubert syndrome 12, MIM# 200990; Acrocallosal syndrome, MIM# 200990) PMID:21552264 PMID:21633164
- CBY1: green, (biallelic; intellectual disability; cerebellar ataxia) PMID:33131181 PMID:25103236
- PDE6D: green, (biallelic; Joubert syndrome 22, OMIM #615665) PMID:24166846 PMID:30423442
- NEK1: green, (biallelic; Short-rib thoracic dysplasia 6 with or without polydactyly, MIM# 263520; Orofaciodigital syndrome II , MIM# 252100) PMID:21211617 PMID:22499340
- IFT38: red, (biallelic; Leber congenital amaurosis, MONDO:0018998, CLUAP1-related; Ciliopathy, MONDO:0005308, CLUAP1-related) PMID:34209753 PMID:28679688
- ANKS6: green, (biallelic; Nephronophthisis 16, MIM# 615382; MONDO:0014158) PMID:23793029 PMID:31678577
- CEP83 (centrosomal protein 83): green, (biallelic; Nephronophthisis 18, MIM# 615862; MONDO:0014374) PMID:24882706 PMID:33938610
- CEP43: amber, (biallelic; Ciliopathy, MONDO:0005308, CEP43-related) PMID:41715205
- CILK1: green, (biallelic; Endocrine-cerebroosteodysplasia (MIM#612651); Cranioectodermal dysplasia 6, MIM# 621337) PMID:19185282 PMID:27069622
- ADAMTS9: amber, (biallelic; Nephropathy-related ciliopathy, MONDO:0022409, ADAMTS9-related) PMID:30609407
- IFT172 (intraflagellar transport 172): green, (biallelic; Bardet-Biedl syndrome 20, MIM# 619471; Retinitis pigmentosa 71, MIM# 616394) PMID:30761183 PMID:26763875
- CFAP418: green, (biallelic; Bardet-Biedl syndrome 21, MIM#617406; Retinitis pigmentosa 64, MIM#614500) PMID:27008867 PMID:26854863
- FGF4: amber, (biallelic; Short-rib thoracic dysplasia 22 without polydactyly, MIM# 621260) PMID:40259859
- BBS9: green, (biallelic; Bardet-Biedl syndrome 9, MIM#615986; MONDO:0014437) PMID:16380913 PMID:22353939
- ZNF423: amber, (both monoallelic and biallelic; Joubert syndrome 19, OMIM# 614844; Nephronophthisis 14, OMIM:614844) PMID:22863007
- IFT43: green, (biallelic; Short-rib thoracic dysplasia 18 with polydactyly, MIM# 617866; Retinitis pigmentosa 81 , MIM#617871) PMID:28400947 PMID:28973684
- BBS2: green, (biallelic; Bardet-Biedl syndrome 2, MIM# 615981; Retinitis pigmentosa 74, MIM# 616562) PMID:11567139 PMID:16823392
- TCTN2: green, (biallelic; Joubert syndrome 24, MIM# 616654; MONDO:0014724) PMID:21462283 PMID:21565611
- FUZ: green, (biallelic; Ciliopathy_MONDO_0005308, FUZ-related; skeletal ciliopathy)
- B9D2: green, (biallelic; Joubert syndrome 34, MIM# 614175; Meckel syndrome 10, MIM# 614175) PMID:26092869 PMID:21763481
- CDK20: green, (biallelic; Lemire-Marshall-Drivas-Chitayat syndrome, MIM# 621676) PMID:42409022
- KIF3B (kinesin family member 3B): amber, (monoallelic; hepatic fibrosis; retinitis pigmentosa) PMID:32386558
- INTS13: green, (biallelic; Oral-facial-digital syndrome, MONDO:0015375, INTS13-related)
- ARL6: green, (biallelic; Bardet-Biedl syndrome 3, MIM# 600151; Retinitis pigmentosa 55, MIM# 613575) PMID:15258860 PMID:32361989
- ZSWIM6: amber, (monoallelic; Acromelic frontonasal dysostosis (MIM#603671); Neurodevelopmental disorder with movement abnormalities, abnormal gait, and autistic features, MIM#	617865) PMID:25105228 PMID:28213462
- DYNC2H1: green, (biallelic; Short-rib thoracic dysplasia 3 with or without polydactyly, MIM# 613091; MONDO:0013127) PMID:19442771 PMID:19361615
- XPNPEP3: green, (biallelic; Nephronophthisis-like nephropathy 1, OMIM #613159) PMID:20179356 PMID:32660933
- CENPF: green, (biallelic; Stromme syndrome (MIM#243605)) PMID:25564561 PMID:28407396
- IFT27: green, (biallelic; Bardet-Biedl syndrome 19, MIM#615996) PMID:24488770 PMID:30761183
- CEP290: green, (biallelic; Bardet-Biedl syndrome 14, MIM# 615991; Joubert syndrome 5 610188) PMID:18327255 PMID:20690115
- CEP120: green, (biallelic; Joubert syndrome 31, MIM# 617761; Short-rib thoracic dysplasia 13 with or without polydactyly, MIM# 616300) PMID:27208211 PMID:33486889
- INTU: green, (biallelic; INTU-related skeletal ciliopathy, MONDO:1060154) PMID:27158779 PMID:29451301
- B9D1: green, (biallelic; Ciliopathy, MONDO:0005308, B9D1-related) PMID:24886560 PMID:21493627
- SLC30A7: amber, (monoallelic; Joubert syndrome (MONDO:0018772), SLC30A7-related)
- HNF1B: green, (monoallelic; Renal cysts and diabetes syndrome, MIM# 137920)
- TMEM231: green, (biallelic; Joubert syndrome 20, MIM# 614970; MONDO:0013994) PMID:23012439 PMID:23349226
- CPLANE1: green, (biallelic; Joubert syndrome 17, MIM# 614615) PMID:22425360
- EXOC3L2: green, (biallelic; Brain malformation renal syndrome, MIM# 620943) PMID:30327448 PMID:27894351
- PSKH1: green, (biallelic; Cholestasis, progressive familial intrahepatic, 13, MIM# 620962)
- IFT56: green, (biallelic; Biliary, renal, neurologic, and skeletal syndrome, MIM# 619534; Ciliopathy Syndrome with Biliary, Renal, Neurological, and Skeletal Manifestations) PMID:34177428 PMID:32617964
- DDX59: green, (biallelic; Orofaciodigital syndrome V (MIM#174300)) PMID:29127725 PMID:23972372
- WDR81: red, (biallelic; Cerebellar ataxia, mental retardation, and dysequilibrium syndrome 2	610185; Hydrocephalus, congenital, 3, with brain anomalies	617967) PMID:21885617
- DHCR7: green, (biallelic; Smith-Lemli-Opitz syndrome (MIM#270400))
- DNAJC16: red, (biallelic; ciliopathy, MONDO:0005308) PMID:42434812
- PRKACA (protein kinase cAMP-activated catalytic subunit alpha): green, (monoallelic; Cardioacrofacial dysplasia 1, MONDO:0030876) PMID:33058759 PMID:31130284
- TXNDC15: green, (biallelic; Meckel syndrome 14, MIM# 619879) PMID:41518077 PMID:39679447
- ARL13B: green, (biallelic; Joubert syndrome 8, MIM# 612291) PMID:18674751 PMID:25138100
- IFT122: green, (biallelic; Cranioectodermal dysplasia 1, MIM# 218330; MONDO:0021093) PMID:20493458 PMID:23826986
- WDR35: green, (biallelic; Cranioectodermal dysplasia 2, MIM#613610; MONDO:0013323) PMID:33421337 PMID:29134781
- KIAA0586: green, (biallelic; Joubert syndrome 23 616490; Short-rib thoracic dysplasia 14 with polydactyly 616546) PMID:26096313 PMID:26166481
- TBC1D32: green, (biallelic; Orofaciodigital syndrome type IX, MIM#258865; Alsahan-Harris syndrome, MIM#621307) PMID:24285566 PMID:32573025
- TCTN3: green, (biallelic; Joubert syndrome 18, MIM# 614815; MONDO:0013896) PMID:22883145 PMID:32139166
- IFT81: green, (biallelic; Short-rib thoracic dysplasia 19 with or without polydactyly, MIM# 617895) PMID:27666822 PMID:30080953
- NPHP4 (nephrocystin 4): green, (biallelic; Nephronophthisis 4, MIM# 606966; Senior-Loken syndrome 4, MIM# 606996) PMID:12244321 PMID:12205563
- CEP76: green, (biallelic; complex neurodevelopmental disorder MONDO:0100038; Joubert syndrome)
- TMEM218: green, (biallelic; Joubert syndrome 39, MIM#619562; retinal dystrophy) PMID:35137054 PMID:33791682
- CEP104: green, (biallelic; Joubert syndrome 25, MIM# 616781; MONDO:0014770) PMID:26477546
- CFAP53: red, (biallelic; Heterotaxy, visceral, 6, autosomal recessive 614779) PMID:28621423 PMID:22577226
- CPLANE2: green, (biallelic; Ciliopathy, MONDO:0005308, CPLANE2-related) PMID:40593758
- PMM2: red, (biallelic; Congenital disorder of glycosylation, type Ia (MIM#212065)) PMID:28108845
- MAPKBP1: green, (biallelic; Nephronophthisis 20, MIM# 617271; MONDO:0014997) PMID:28089251 PMID:33623699
- RAB34 (RAB34, member RAS oncogene family): green, (biallelic; Orofaciodigital syndrome 20, MIM#620718)
- SCNN1G: red, (both monoallelic and biallelic; Bronchiectasis with or without elevated sweat chloride 3 (MIM#613071); Liddle syndrome 2 (MIM#618114)) PMID:22207244 PMID:31655555
- VPS13B: amber, (biallelic; Cohen syndrome (MIM#	216550))
- TAPT1 (transmembrane anterior posterior transformation 1): amber, (biallelic; Osteochondrodysplasia, complex lethal, Symoens-Barnes-Gistelinck type (MIM#616897)) PMID:26365339
- WDR44: green, (x-linked; Ciliopathy, MONDO:0005308, WDR44-related)
- TCTN1: green, (biallelic; Joubert syndrome 13, MIM# 614173; MONDO:0013608) PMID:21725307 PMID:26477546
- BBS4: green, (biallelic; Bardet-Biedl syndrome 4, MIM#615982; MONDO:0014433) PMID:12016587 PMID:11381270
- TOPORS: amber, (biallelic; ciliopathy, MONDO:0005308, TOPORS-associated; postaxial polydactyly, MONDO:0020927, TOPORS-related) PMID:34132027
- SUFU: green, (both monoallelic and biallelic; Joubert syndrome 32, MIM#617757; Neurodevelopmental disorder, MONDO:0700092, SUFU-related) PMID:28965847 PMID:33024317
- GLIS2: green, (biallelic; Nephronophthisis 7, OMIM#611498; MONDO:0012680) PMID:17618285 PMID:23559409
- SCAPER: green, (biallelic; Intellectual developmental disorder and retinitis pigmentosa, OMIM #618195; Bardet-Biedl syndrome) PMID:28794130
- NPHP3: green, (biallelic; Nephronophthisis 3, MIM# 604387; Renal-hepatic-pancreatic dysplasia 1, MIM# 208540) PMID:19177160 PMID:34013113
- BBS10: green, (biallelic; Bardet-Biedl syndrome 10, MIM# 615987) PMID:16582908 PMID:19252258
- SCNM1: green, (biallelic; Orofaciodigital syndrome 19, MONDO:0859310) PMID:41291844 PMID:36084634
- C2CD3: green, (biallelic; Orofaciodigital syndrome XIV, MIM# 615948; MONDO:0014413) PMID:24997988 PMID:26477546
- IFT74: green, (biallelic; Bardet-Biedl syndrome 20, MIM# 617119; Joubert syndrome 40, MIM# 619582) PMID:27486776 PMID:32144365
- KIAA0753: green, (biallelic; Orofaciodigital syndrome XV 617127; Joubert syndrome 38, MIM#	619476) PMID:31816441 PMID:28220259
- OFD1: green, (x-linked; Retinitis pigmentosa 23, MIM# 300424; Joubert syndrome 10, MIM# 300804) PMID:32276433 PMID:31373179
- LZTFL1: green, (biallelic; Bardet-Biedl syndrome 17 (MIM#615994)) PMID:22510444 PMID:23692385
- INVS: green, (biallelic; Nephronophthisis 2, infantile, (MIM#602088)) PMID:12872123 PMID:19177160
- GRK2: green, (biallelic; Jeune asphyxiating thoracic dystrophy (ATD), MONDO:0018770) PMID:33200460 PMID:38647386
- RPGRIP1L: green, (biallelic; Joubert syndrome 7, MIM# 611560; Meckel syndrome 5, MIM# 611561) PMID:17558409 PMID:17558407
- IFT52: green, (biallelic; Short-rib thoracic dysplasia 16 with or without polydactyly, MIM# 617102) PMID:26880018 PMID:27466190
- SBDS: amber, (biallelic; Shwachman-Diamond syndrome, MIM# 260400) PMID:22554078
- NEK8: green, (both monoallelic and biallelic; Renal-hepatic-pancreatic dysplasia 2, MIM# 615415; MONDO:0014174) PMID:33131162 PMID:23418306
- PRKCSH: amber, (monoallelic; Polycystic liver disease 1 (MIM#174050)) PMID:19876928
- RPGRIP1: green, (biallelic; Leber congenital amaurosis 6	(MIM#613826)) PMID:25414380 PMID:28456785
- MKS1 (MKS transition zone complex subunit 1): green, (biallelic; Joubert syndrome 28, MIM# 617121; MONDO:0014928) PMID:17377820 PMID:24886560
- CCDC32: green, (biallelic; Cardiofacioneurodevelopmental syndrome (CFNDS), MIM#619123; Craniofacial, cardiac, laterality and neurodevelopmental anomalies) PMID:32307552
- PRKACB: green, (monoallelic; Cardioacrofacial dysplasia 2, MONDO:0030877) PMID:33058759
- FAM149B1: green, (biallelic; Joubert; Ciliopathy)
- SCLT1: green, (biallelic; Orofaciodigital syndrome type IX; Senior-Loken syndrome) PMID:28486600 PMID:30425282
- EVC: green, (biallelic; Ellis-van Creveld syndrome, MIM# 225500) PMID:23220543
- SDCCAG8: green, (biallelic; Bardet-Biedl syndrome 16, MIM# 615993; MONDO:0014444) PMID:20835237 PMID:22626039
- CEP41: green, (biallelic; Joubert syndrome 15, MIM# 614464) PMID:22246503
- ZIC3: red, (x-linked; Heterotaxy, visceral, 1, X-linked (MIM#306955)) PMID:27406248 PMID:20452998
- MKKS: green, (biallelic; Ciliopathy, MONDO:0005308, MKKS-related; Bardet-Biedl syndrome 6 (MIM#605231)) PMID:10973251 PMID:10802661
- IFT57: amber, (biallelic; Bardet-Bield syndrome; ciliopathy - MONDO:0005308)
- CFAP410: green, (biallelic; Spondylometaphyseal dysplasia, axial, MIM# 602271; Retinal dystrophy with macular staphyloma, MIM# 617547) PMID:26974433 PMID:27548899
- HYLS1: green, (biallelic; Hydrolethalus syndrome (MIM#236680)) PMID:15843405 PMID:18648327
- CFC1: red, (monoallelic; Heterotaxy, visceral, 2, autosomal 605376) PMID:31633655 PMID:18162845
- POC5: green, (biallelic; Ciliopathy, MONDO:0005308, POC5-related) PMID:40590205 PMID:29272404
- IQCB1: green, (biallelic; Senior-Loken syndrome 5, MIM# 609254; MONDO:0012225) PMID:15723066 PMID:21220633
- TTC21B: green, (biallelic; Nephronophthisis 12, MIM# 613820; Short-rib thoracic dysplasia 4 with or without polydactyly, MIM# 613819) PMID:21258341 PMID:25492405
- NPHP1: green, (biallelic; Joubert syndrome 4, MIM# 609583; Nephronophthisis 1, juvenile, MIM# 256100) PMID:15138899 PMID:32139166
- PKHD1: green, (biallelic; Polycystic kidney disease 4, with or without hepatic disease, MIM# 263200)
- WDR19 (WD repeat domain 19): green, (biallelic; Nephronophthisis 13, MIM# 614377; Senior-Loken syndrome 8, MIM# 616307) PMID:33946315 PMID:33875766
- PIBF1: green, (biallelic; Joubert syndrome 33, OMIM #617767) PMID:30858804
- CEP164: green, (biallelic; Bardet-Biedl syndrome; Nephronophthisis 15, MIM# 614845) PMID:34132027 PMID:34013113
- CEP19: red, (biallelic; Bardet-Biedl syndorme) PMID:29127258 PMID:24268657
- CEP55: amber, (biallelic; Multinucleated neurons, anhydramnios, renal dysplasia, cerebellar hypoplasia, and hydranencephaly, MIM# 236500) PMID:28264986 PMID:28295209
- BBS7: green, (biallelic; Bardet-Biedl syndrome 7, MIM# 615984; MONDO:0014435) PMID:12567324 PMID:21937992
- BBS1: green, (biallelic; Bardet-Biedl syndrome 1, MIM# 209900) PMID:20177705
- CRELD1: red, (monoallelic; Atrioventricular septal defect, partial, with heterotaxy syndrome 606217) PMID:22740159
- DYNLT2B: green, (biallelic; Short-rib thoracic dysplasia 17 with or without polydactyly, MIM# 617405) PMID:26044572 PMID:25830415
- NODAL: red, (monoallelic; Heterotaxy, visceral, 5 (MIM#270100))
- TMEM17: green, (biallelic; Meckel syndrome MONDO:0018921, TMEM17-related)
- TRIM32: red, (biallelic; Bardet-Biedl syndrome 11, MIM# 615988) PMID:16606853
- RPGR: green, (x-linked; Retinitis pigmentosa 3 (MIM#300029)) PMID:19815619 PMID:31775781
- ARMC8: red, (unknown)
- TMEM138: green, (biallelic; Joubert syndrome 16, MIM# 614465; MONDO:0013764) PMID:22282472 PMID:28102635
- TTC8: green, (biallelic; Bardet-Biedl syndrome 8, MIM# 615985) PMID:14520415 PMID:19797195
- POC1B: green, (biallelic; Cone-rod dystrophy 20 (MIM#615973)) PMID:25018096 PMID:24945461
- PDIA6: green, (biallelic; multiple congenital anomalies, MONDO:0019042, PDIA6-related) PMID:40974269 PMID:35856135
- BBIP1: green, (biallelic; Bardet-Biedl syndrome 18, MIM#615995) PMID:24026985 PMID:32055034
- ACVR2B: red, (monoallelic; Heterotaxy, visceral, 4, autosomal 613751) PMID:9916847 PMID:30622330
- ARMC9: green, (biallelic; Joubert syndrome 30	617622	AR)
- MUC1: red, (monoallelic; Medullary cystic kidney disease 1 (MIM#174000)) PMID:29186029 PMID:29156055
- IQCE: green, (biallelic; Polydactyly, postaxial, type A7 MIM#617642) PMID:31549751 PMID:28488682
- TMEM216: green, (biallelic; Joubert syndrome 2, MIM# 608091; MONDO:0011963) PMID:20036350 PMID:20512146
- TOGARAM1: green, (biallelic; Joubert syndrome 37, MIM#	619185) PMID:32747439 PMID:32453716
- CSPP1: green, (biallelic; Joubert syndrome 21, MIM# 615636; MONDO:0014288) PMID:24360808 PMID:24360803
- ARL3: green, (biallelic; Joubert syndrome 35 MIM#618161) PMID:30269812 PMID:16565502
- WDPCP: green, (biallelic; Bardet-Biedl syndrome 15, MIM# 615992; OFD) PMID:20671153 PMID:25427950
- SEC63: amber, (monoallelic; Polycystic liver disease 2 (MIM#617004)) PMID:15133510 PMID:19876928
- INPP5E: green, (biallelic; Joubert syndrome 1, MIM# 213300; MONDO:0008944) PMID:19668216 PMID:32139166
- DYNC2I2: green, (biallelic; Short-rib thoracic dysplasia 11 with or without polydactyly, MIM# 615633; Retinitis pigmentosa) PMID:24183449 PMID:24183451
- BBS12: green, (biallelic; Bardet-Biedl syndrome 12, MIM# 615989) PMID:19797195 PMID:29633607
- EVC2: green, (biallelic; Ellis-van Creveld syndrome (MIM#225500)) PMID:23220543
- GLI3: green, (monoallelic; Greig cephalopolysyndactyly syndrome (MIM#175700); Pallister-Hall syndrome (MIM#146510)) PMID:24736735
- UMOD: green, (monoallelic; Glomerulocystic kidney disease with hyperuricemia and isosthenuria (MIM#609886); Hyperuricemic nephropathy, familial juvenile 1 (MIM#162000)) PMID:20172860 PMID:31068150
- IFT54: green, (biallelic; Senior-Loken syndrome 9, MIM# 616629; MONDO:0014712) PMID:26487268 PMID:18364699
- AHI1: green, (biallelic; Joubert syndrome 3, MIM# 608629) PMID:15322546 PMID:15467982
- PIK3C2A (phosphatidylinositol-4-phosphate 3-kinase catalytic subunit type 2 alpha): green, (biallelic; Oculoskeletodental syndrome	618440)

Panel: Ciliopathies
This panel was created by merging the Ciliopathy panels created by VCGS and RMH and is a consensus panel used by both. It covers conditions caused by mutations in the genes encoding non-motile cilia components as well as a small number of conditions that can present as phenocopies. Please note a number of smaller panels are available that cover specific ciliopathy phenotypes such as Bardet-Biedl syndrome, Jeune syndrome and Joubert syndrome. Please refer to the Ciliary Dyskinesia panel for conditions caused by mutations in genes encoding components of the motile cilia, which present with predominantly respiratory phenotypes.
Parent terms: is a Dysmorphic and congenital abnormality syndromes
